# GB-1

Organism: Homo sapiens
Source: Harmonizome dataset COSMIC Cell Line Gene Mutation Profiles
Set type: cell line
Association: gene-cell line associations by mutation of gene in cell line
Measurement: gene mutation by data aggregation

cell line derived from central nervous system (Cancer Cell Line Encyclopedia)

Genes (746):
AADACL2, AARSD1, ABCA1, ABCA13, ABCA9, ABCB11, ABCC9, ABCG1, ABI1, ACACB, ACAN, ACLY, ACSM1, ADAM18, ADAP1, ADD2, ADGRB2, ADGRB3, AFG2B, AFM, AGBL3, AGER, AHNAK, AIF1L, AKAP11,
AKNAD1, ALDOA, ALPG, AMER2, AMHR2, AMZ1, ANGPTL5, ANKRD27, ANKRD30B, ANKRD6, APC2, APOA4, APOA5, ARAP2, ARHGEF12, ARHGEF40, ARPC5L, ASB18, ASCL1, ASCL4, ASH1L, ASXL3, ATF7IP, ATG2A, ATIC,
ATP10B, ATP11B, ATP1A3, ATP5MC3, ATP6V0A2, ATP9A, ATRN, ATXN3, AVIL, BAHCC1, BAIAP2, BCAT1, BICRA, BIN1, BIRC6, BMPER, BMPR1A, BMS1, BNC2, BOLA1, BRWD1, BTBD8, BTN2A1, BTN2A2, BUB1B,
C1QTNF12, C5, C8G, CA9, CABIN1, CABP5, CACNA1B, CACNA1H, CACNB3, CACNG4, CADPS, CAGE1, CALCR, CAMK2A, CAP1, CASP1, CCDC14, CCDC180, CCDC27, CCDC78, CCN2, CCPG1, CCSER2, CD109, CD163,
CD2, CD300C, CDH22, CDH24, CDH7, CDHR2, CDHR3, CDKN2C, CDRT15L2, CEACAM4, CEBPE, CEMIP, CEMP1, CEND1, CENPE, CENPF, CEP70, CEP72, CEP85, CFAP65, CHAT, CHD3, CHD5, CHD9, CHODL,
CHURC1, CKAP2L, CKMT1B, CLDN10, CLEC18B, CLEC4C, CLEC4F, CLSTN3, CNTNAP2, COL11A2, COL12A1, COL18A1, COL22A1, COL6A2, COL7A1, COL9A2, COPA, COPS5, CPS1, CPXM1, CREBBP, CRHR2, CRLF1, CROCC, CSF1,
CSMD1, CSMD3, CSPG4, CTC1, CTSV, CUBN, CXCL9, CYP11B1, CYP2J2, CYP4X1, CYP7B1, CYYR1, DAAM2, DACT2, DAGLB, DBF4, DCAF15, DDX31, DDX56, DENND5A, DEPDC5, DGKB, DGUOK, DHTKD1, DIPK1B,
DIS3L2, DIXDC1, DKK4, DMBT1, DMD, DMRTA2, DNAH11, DNAH17, DNAH2, DNAH5, DNAH9, DNAI1, DOCK8, DOP1B, DPF1, DQX1, DRAM2, DRG2, DSCC1, DSP, DST, DTX3L, DTX4, DUOX2, DYNC2I2,
EAF2, EBLN2, EFNB2, ELOVL7, ELP1, EME1, EP400, EPAS1, EPB41L4A, EPHX3, EPPK1, ERBB4, ERMAP, ESCO1, EXOG, EYA2, F10, FADS6, FAM193A, FAM234B, FAM43A, FAM47A, FAM9C, FANCG, FBLN1,
FBXO10, FCGBP, FCN1, FER1L5, FEZF2, FHAD1, FILIP1L, FKBP15, FLCN, FLG, FLNA, FOXA2, FOXD2, FPR2, FREM2, FRK, FRY, FRYL, FSIP2, FZD9, GABARAP, GABRR1, GALNT17, GAN, GANAB,
GATAD2A, GATM, GBP5, GFRA1, GGCX, GIMAP8, GIPC2, GIPR, GLT8D1, GNB1, GNG13, GOLGA8F, GOLGA8H, GPHRA, GPHRB, GPR19, GPRIN3, GRB7, GRIN2A, GRIN2B, GRM2, GRM6, GSDMD, GSE1, GSN,
GTF2E2, GTSE1, GUCY2F, GUSB, H2BC15, H2BC7, HAGH, HAP1, HAUS1, HDAC5, HECW2, HGSNAT, HIF1A, HK3, HPS3, HS3ST2, HTR1E, HUWE1, IFNA8, IGFBPL1, IGSF11, IGSF3, IL17RE, IL21R, IL2RB,
IL36A, IL36R, ILF3, IMPG1, INPP5F, IPPK, IRAK3, IRS1, IRS4, ITGAM, ITIH5, ITPR2, JAML, KANK4, KBTBD3, KCNA1, KCNH5, KDELR2, KDELR3, KDR, KHDRBS1, KHNYN, KIAA1671, KIAA1755, KIF14,
KIF16B, KIF17, KIF1A, KIF22, KIF27, KIT, KLF17, KLF7, KLKB1, KMT2D, KMT5C, KNG1, KNL1, KRT25, KRT31, KRT39, KRT73, KRT77, KRT78, KRTAP10-6, KRTAP4-3, LAMB3, LAMC3, LARGE2, LATS1,
LCE1D, LDLRAD1, LGALS14, LIFR, LILRA3, LILRB2, LINGO2, LIPE, LOXL2, LPP, LRATD2, LRBA, LRFN2, LRIT1, LRP10, LRP1B, LRP2BP, LRPPRC, LRRC37A, LRRD1, LRRTM4, LSM5, LTBP2, LZTS1, MAGEA12,
MAGED1, MAP3K10, MAP3K21, MAP4K1, MAPK10, MAPK8IP3, MAPKBP1, MATR3, MAZ, MBIP, MCCC1, MCPH1, MED13L, MED16, MEGF8, MEX3B, MFAP4, MICAL2, MICU2, MIER1, MINAR1, MLH1, MMS22L, MOCS3, MRPL23,
MRPL4, MRPL44, MSI2, MST1R, MTMR10, MUC12, MUC16, MUC17, MUC4, MUC5AC, MUC5B, MYCBP2, MYEF2, MYH1, MYH2, MYH4, MYNN, MYO16, MYO18A, MYO1D, MYO5C, MYO9A, MYOCD, MZF1, NAP1L1,
NCAM2, NCAN, NCAPD3, NDOR1, NDRG1, NDUFA9, NEDD4, NELL2, NETO1, NEXMIF, NF1, NGEF, NINL, NKX2-8, NLRP10, NLRP14, NLRP3, NLRP4, NLRP9, NOG, NOL12, NOLC1, NOMO1, NOS1AP, NOVA1,
NPR1, NPSR1, NPY2R, NR1D1, NR1H4, NRXN1, NSMCE3, NT5C1B, NUP210, NUSAP1, NUTM2F, NYAP2, OCRL, OPN1LW, OR10Q1, OR10V1, OR1L3, OR2A7, OR2AG1, OR2M3, OR2T4, OR4C11, OR4F6, OR7C2, OR8I2,
OS9, OSBPL7, OSMR, OSR2, P4HA2, PAK6, PAN2, PARG, PATJ, PC, PCDH11X, PCDH15, PCDHB16, PCDHGB4, PCDHGB6, PCIF1, PCNT, PCNX2, PDCD6, PDE3B, PDGFB, PDLIM5, PDLIM7, PDZK1, PDZK1IP1,
PELI3, PHF20L1, PIF1, PIK3CG, PIKFYVE, PKD1, PKD1L3, PKHD1, PKHD1L1, PLA2G2E, PLAT, PLCE1, PLCL2, PLEKHA6, PLXNA3, PLXNB2, PNMA8B, PNPLA7, POFUT3, POLR1G, POLR3E, POTEI, PPP1R9A, PRB3, PRMT9,
PROKR2, PRPF39, PRR12, PRR14, PRSS38, PSD2, PSIP1, PSMB7, PSPC1, PSTPIP1, PTGES3L, PTGES3L-AARSD1, PTPRK, PXN, RABEP1, RAE1, RALGAPA2, RANBP17, RASAL3, RASGRP2, RB1CC1, RBM19, REL, RELN, REPS1,
RESP18, RFWD3, RFX6, RHBDL2, RIMBP2, RIMS2, RIPOR3, RMND5B, RNF180, RNF19B, ROBO2, RPL35A, RSPH14, RTN2, RTN3, RUNX3, RYR1, RYR3, SAGE1, SCAI, SCAPER, SCGB1A1, SCN1B, SCN3A, SEC24D,
SEPTIN9, SESN2, SETDB2, SH2D2A, SH2D3A, SIKE1, SIN3B, SIRPA, SIRPG, SIRT1, SLC12A2, SLC12A6, SLC12A9, SLC15A1, SLC16A2, SLC1A3, SLC26A5, SLC2A1, SLC43A3, SLCO1A2, SLITRK3, SLU7, SMYD4, SNAP91, SNRNP70,
SNX21, SORCS3, SOX17, SP140, SPAG6, SPATA31D1, SPATA31D4, SPDYE1, SPECC1L, SPINK5, SPINT4, SPON1, SPTBN1, SPTBN2, SSBP3, ST3GAL2, STK11IP, STXBP2, SUCLG2, SV2A, SV2B, SWAP70, SYNE3, SYNJ1, SYT16,
TAF11, TAS1R2, TAS2R39, TBATA, TBC1D10A, TBC1D2, TBC1D26, TBL3, TCHH, TCP11L1, TDRD10, TEK, TEX11, TG, TGM2, THNSL1, THOC6, TKT, TLR9, TMCO5A, TMEFF2, TMPRSS13, TMT1B, TNFRSF25, TNFSF8,
TOP1MT, TOPBP1, TOR1AIP1, TP53, TPSAB1, TRAF1, TRAIP, TRIB3, TRIM31, TRIM47, TRIM51, TRIM64B, TRIM72, TRMT10C, TRO, TRPC4, TRPM2, TRPS1, TRPV6, TSC22D4, TSHZ1, TTC22, TTC39A, TTF1, TTLL2,
TTLL6, TTN, TUBGCP2, U2AF1L4, UACA, UBA1, UBAC1, UBE2Q1, UBE3A, UGCG, UGGT1, UGT2B28, UGT2B7, UGT3A1, ULK2, UMODL1, USH2A, USP34, USP54, USPL1, VAPA, VAV2, VCAN, VCPIP1, VCX3B,
VENTX, VPS45, WDFY4, WDR33, WDR48, WIZ, WNT10A, WNT3A, WWOX, XIAP, ZBP1, ZBTB14, ZBTB17, ZC2HC1B, ZCCHC24, ZDHHC1, ZEB2, ZIC4, ZKSCAN7, ZMIZ2, ZNF154, ZNF219, ZNF252P, ZNF260, ZNF268,
ZNF285, ZNF34, ZNF407, ZNF430, ZNF462, ZNF502, ZNF565, ZNF566, ZNF574, ZNF589, ZNF618, ZNF619, ZNF676, ZNF689, ZNF692, ZNF77, ZNF99, ZP2, ZPLD1, ZSWIM4, ZSWIM5
